vitelline vein embryonic part
Mus musculus, Alliance of Genome Resources curated wild-type expression

Identifier: EMAPA:16244
Parent terms: is a vein; part of venous system; part of vitelline vein
Child terms with annotated genes: left vitelline vein embryonic part (1); right vitelline vein embryonic part (1)
Aspect: anatomical structure

Genes expressed here (1):
- Acta2 (actin alpha 2, smooth muscle, aorta): (TS17, immunohistochemistry) PMID:8905017; (TS19, immunohistochemistry) PMID:8905017

Further genes annotated to more specific terms (1):
Kdr
